# CGCUUGG

Organism: Arabidopsis thaliana
Source: miEAA, miRBase Seed family mature

microRNAs (2):
- ath-miR168a-5p
- ath-miR168b-5p
